negative regulation of myoblast fusion
Bos taurus, Gene Ontology annotations

Any process that stops, prevents or reduces the frequency, rate or extent of myoblast fusion.

Identifier: GO:1901740
Synonyms: down regulation of myoblast fusion; down-regulation of myoblast fusion; downregulation of myoblast fusion
Parent terms: is a negative regulation of syncytium formation by plasma membrane fusion; is a regulation of myoblast fusion
Regulates: negatively regulates myoblast fusion
Aspect: biological process
Evidence codes: IEA electronic annotation; ISS sequence or structural similarity

Genes annotated directly (2):
- CFLAR (CASP8 and FADD like apoptosis regulator): involved in, IEA
- TMEM182 (transmembrane protein 182): involved in, ISS
